# dna methylation or demethylation

Organism: Homo sapiens
Source: Harmonizome dataset GO Biological Process Annotations 2015
Set type: biological process

The process of adding or removing a methyl group from one or more nucleotides within an DNA molecule. (Gene Ontology, GO_0044728)

Genes (55):
AICDA, ALKBH1, ALKBH2, ALKBH3, APEX1, APOBEC1, APOBEC2, APOBEC3C, APOBEC3F, ASZ1, ATF7IP, ATRX, BAZ2A, CTCF, CTCFL, DMAP1, DNMT1, DNMT3A, DNMT3B, DNMT3L, EHMT1, EHMT2, EZH2, FKBP6, FOS,
FTO, GATAD2A, GNAS, HEMK1, KDM1B, KMT2A, KMT2E, MAEL, MGMT, MTA2, MTRR, PICK1, PIWIL2, PIWIL4, PLD6, PRMT7, SMARCA4, TDG, TDRD1, TDRD12, TDRD5, TDRD9, TDRKH, TET1, TET2,
TET3, TRDMT1, TRIM28, UHRF1, ZFP57

Link: http://amigo.geneontology.org/amigo/term/GO:0044728
